Organism: Homo sapiens
Source: Rat Genome Database disease ontology annotations
Evidence codes: IAGP association of genotype and phenotype

Genes annotated directly (1):
- KIF11 (kinesin family member 11): IAGP from ClinVar; IAGP from OMIM; IAGP from ClinVar PMID:16199547; 4 more

Disease: microcephaly with or without chorioretinopathy, lymphedema, or mental retardation
A syndrome characterized by variable expression of microcephaly, ocular disorders including chorioretinopathy, congenital lymphedema of the lower limbs, and mild to moderate intellectual disability.
Identifier: DOID:0060349
Synonyms: CDMMR syndrome; chorioretinal dysplasia-microcephaly-mental retardation syndrome; KIF11-RELATED CONDITION; KIF11-RELATED DISORDERS; lymphedema and retinal folds with ficrocephaly and microphthalmos; lymphedema and retinal folds with microcephaly and microphthalmos
Parent terms: is a autosomal dominant disease; is a intellectual disability; is a microcephaly; is a syndrome; is a lymphedema; is a Facies; is a Retinal Dysplasia
